Organism: Homo sapiens
Source: ChEA3 tissue library, lymphatic
Content: genes co-expressed with the factor in samples of this tissue

Co-expressed genes (300):
SPAAR, SMAD1, HOXA7, RP11-1223D19.2, DNMBP, RP11-611O2.3, SNAPC1, HOXA10, RP11-815J4.6, RCN1P2, AC006116.20, OBI1, CT62, GPAA1P2, RCN1, RP11-81A22.5, SVIL2P, DNAAF4, RP11-475I24.9, TUBA1B, SPTLC1P1, RP11-423H2.1, TTC36, HOXA3, EIF2B2,
PRSS3, MRPS31P4, RP11-123K3.4, WASHC2FP, FADD, BBOF1, ANOS2P, RPL23AP53, RP11-15H20.8, CERS6, IFT70B, PRIM2, AC092835.2, ZNF629, LIAT1, CSNK1G1, SUGT1P1, CD99P1, RP11-1223D19.1, MEI4, RP4-777O23.3, AL450992.6, ZNF512, RP11-204M4.2, LMLN,
NR2E3, CCDC179, LRRC77P, RP11-69A21.2, RP11-508N22.9, RP11-643G16.4, STPG4, C1QTNF3-AMACR, PGAM2, RIOX1, FGF11, RP1-302G2.5, MIPEPP3, RP11-885B4.2, BMS1P3, BMS1P7, RP11-360D2.1, CTD-2313N18.7, RP11-192I24.1, RP11-206L10.8, IDSP1, SMURF2P1, ZBTB45P1, CDIPTOSP, AC007228.8,
ENPP7P1, RP11-343C2.9, FAM187A, AC131097.4, FAM238A, FIGNL2, PGBD4P3, NBPF1, AP002884.2, BMS1P2, AC068279.3, CTD-2547E10.6, SPDYE18, RP11-303G3.6, WEE2, CASP8AP2, MS4A15, RP11-248C1.3, FAM86FP, LARP6, AC130709.1, RNASE11, BMS1, CEP164P1, AC005779.2,
CSNK2A3, HMGB3P20, LMO7, CLDN34, DEFB109B, AC243587.1, HMGN2P5, RP1-172N19.1, CFAP99, CTD-2116N17.1, SMIM2, SFTA3, ZNF718, RP11-128B16.5, TDH, ANTXRL, NBPF5P, RP3-465N24.5, TSSK1B, FAM236A, PRPF18, AC090958.5, SHQ1, RP11-111F5.5, TUBA1A,
RPSAP41, FUT4, CSPG4P11, CTB-161M19.2, RPL7P42, ADAM6, CSNK2A1, PARGP1, CBR3, SSUH2, CH17-478G19.2, RP3-511B24.5, KIZ, RP3-370M22.8, RP11-141C7.5, WASHC2EP, UBE2Q2P11, C20orf204, RP11-392E22.5, RP4-614O4.11, RP11-218E15.1, RP4-533D7.3, VPS11, TRPC5OS, HSFY2,
RP11-402G3.5, PPP1R2B, UBE2Q2P1, TRIM26BP, H2BC1, RP11-15B24.3, CHMP4A, RP11-343C2.7, OR7E126P, GS1-259H13.13, ZNF518A, ENPP7P2, RP11-551L14.8, NBDY, RP11-645C24.4, RP11-346J10.2, PPP1R2, SYNJ2BP-COX16, RP3-461F17.3, FAM86HP, SPNS1, ERICH6, HCG22, PFN1P4, OR5E1P,
CATSPERZ, TRGV1, NDUFV2P1, AC027612.6, RP11-574E24.3, ACSM5P1, LA16C-306E5.2, SAPCD1, PPP2R2D, AAMDC, ARMH4, OVOL1, ALG1L2, BCORP1, ANKRD18CP, RP11-73B2.6, GOLGA8M, AC009120.3, BMS1P4, RNASE7, ANKRD62P1, CCL27, ANXA8L1, MLIP, RP11-27I1.4,
PDZK1P1, MRPS31P5, RP11-262H14.11, ESRRAP2, OFD1P6Y, PCBP2P1, KRTAP5-2, RP11-451G4.2, THTPA, DCP1A, RP11-453E17.3, MTRF1L, PFN1P8, AC108938.5, CXorf51B, ZNF337, NOL12, TPTE, FDPS, RPL23AP2, RASA4DP, RP5-937E21.8, RP11-505K9.4, NKX2-1, CTC-281F24.5,
RP11-402G3.3, RFX4, ATE1OSP, MRPL35P3, NUPR2, TEX21P, MRPL46, PARG, ANTXRLP1, RP11-301M17.1, GCSHP5, AC096579.13, KDM4A, RP11-407P15.1, ULK4P2, RP11-100G15.12, MBLAC1, POM121L9P, MED28P7, SFTA2, RP11-686G8.1, KIF28P, TG, CTD-2666L21.1, AC007875.2,
MLLT11, PTP4A1P6, POLDIP2, PAGE2B, SPINK7, NLRP3P1, TRDJ2, TUBA3C, HOXB7, MYH7, RP11-795F19.5, CCDC150P1, DEFB109D, CKS1BP7, GS1-600G8.4, RPL29P23, RP11-382B18.5, RP11-141C7.2, ULK4P3, CST13P, TRGV2, BDNF, UBE2Q2P16, ENPP7P14, RP13-33H18.1,
ERCC4, KIAA1191, RP11-6B6.3, RP11-84A14.6, OR52V1P, HCG9P5, UCHL3, ZNF550, UBE2Q2, TMEM139, MRPL36, C16orf82, SMURF2, RP11-690I21.3, AGAP13P, TUBA3E, ANKRD20A7P, ADPRHL1, PDXDC1, EEF1DP2, MAZ, HCG27, MDP1, CHFR, TRIM17

Transcription factor: HOXA9 (homeobox A9)
